Disease: developmental delay with sleep apnea
Species: Homo sapiens
Database: Rat Genome Database disease ontology annotations
Description: An autosomal dominant intellectual developmental disorder characterized by hypotonia, global developmental delay, central and/or obstructive sleep apnea, and feeding difficulties that has material basis in heterozygous mutation in the KCNK3 gene on chromosome 2p23.
Identifier: DOID:0070717
Synonyms: DDSA
Parent terms: is a autosomal dominant intellectual developmental disorder
Evidence codes: IAGP association of genotype and phenotype

Genes annotated directly (1):
- KCNK3 (potassium two pore domain channel subfamily K member 3): IAGP from ClinVar; IAGP from OMIM
